# angle-closure glaucoma

Organism: Mus musculus
Source: Alliance of Genome Resources disease annotations
Evidence codes: IEA electronic annotation; TAS traceable author statement

A glaucoma characterized by closure of the anterior chamber angle such that aqueous outflow is blocked and the intraocular pressure becomes inappropriately elevated leading to optic nerve damage and visual field loss. Angle-closure glaucoma has symptom progressive peripheral vision loss, decreased vision, and pain, redness, and headache in acute cases. Angle closure glaucoma can be caused by anatomically narrow angle, injury to the trabecular meshwork, and injuries to the anterior chamber, such as neovascularization and uveitis.

Associated genes (15):
- Apoe (apolipoprotein E): implicated via orthology, IEA based on APOE (Hsa)
- Cat (catalase): implicated via orthology, IEA based on CAT (Hsa)
- Edn1 (endothelin 1): marker via orthology, IEA based on EDN1 (Hsa)
- Gstm1 (glutathione S-transferase, mu 1): implicated via orthology, IEA based on GSTM1 (Hsa)
- Gstm2 (glutathione S-transferase, mu 2): implicated via orthology, IEA based on GSTM1 (Hsa)
- Gstm3 (glutathione S-transferase, mu 3): implicated via orthology, IEA based on GSTM1 (Hsa)
- Gstm6 (glutathione S-transferase, mu 6): implicated via orthology, IEA based on GSTM1 (Hsa)
- Hgf (hepatocyte growth factor): implicated via orthology, IEA based on HGF (Hsa)
- Loxl1 (lysyl oxidase-like 1): implicated via orthology, IEA based on LOXL1 (Hsa)
- Mmp9 (matrix metallopeptidase 9): implicated via orthology, IEA based on MMP9 (Hsa)
- Mthfr (methylenetetrahydrofolate reductase): implicated via orthology, IEA based on MTHFR (Hsa)
- Muc5ac (mucin 5, subtypes A and C, tracheobronchial/gastric): marker via orthology, IEA based on MUC5AC (Hsa)
- Nos3 (nitric oxide synthase 3, endothelial cell): implicated via orthology, IEA based on NOS3 (Hsa)
- Prss56 (serine protease 56): implicated, TAS (Prss56<glcr4>) PMID:21532570
- Tfap2b (transcription factor AP-2 beta): implicated, TAS PMID:27483349

Further genes annotated to more specific terms (4):
- Acvr1 (activin A receptor, type 1)
- Anapc2 (anaphase promoting complex subunit 2)
- Myrf (myelin regulatory factor)
- Col18a1 (collagen, type XVIII, alpha 1)

Identifier: DOID:13550
Synonyms: ACG - angle-closure glaucoma; angle closure glaucomas; closed-angle glaucoma; Narrow-Angle Glaucoma; Narrow-Angle Glaucomas; narrow cleft glaucoma
Parent terms: is a glaucoma
Child terms with annotated genes: primary angle-closure glaucoma (4)
